MECHLORETHAMINE HYDROCHLORIDE
Homo sapiens, DGIdb

Targets (6):
- NFE2L2 (NFE2 like bZIP transcription factor 2): DTC
- TP53 (tumor protein p53): DTC
- HTT (huntingtin): DTC
- RORC (RAR related orphan receptor C): DTC
- AR (androgen receptor): DTC
- JUN (Jun proto-oncogene, AP-1 transcription factor subunit): DTC
